Organism: Homo sapiens
Source: Harmonizome dataset DrugBank Drug Targets
Set type: drug
Association: protein-drug associations by manual literature curation
Measurement: association by literature curation

Genes (14):
ABCB1 CYP2A6 CYP2C19 CYP2C9 CYP2D6 CYP3A4 HTR1A HTR1B HTR1D HTR1E HTR1F HTR2B HTR7 PTGS1

Gene list: Eletriptan
Link: http://www.drugbank.ca/drugs/DB00216
